Organism: Homo sapiens
Source: Enrichr library GeDiPNet 2023
Set type: genes associated with a disease
Resource: http://gedipnet.bicnirrh.res.in/

Genes (14):
GDF3, TTN, PHIP, KDM5C, TTN-AS1, NPHP3-ACAD11, COL6A2, GDF6, PPP2R5D, COL6A3, COL6A1, MEOX1, UBA5, ERGIC1

Set: Congenital Torticollis
